GO term: cellular response to amino acid stimulus
Species: Macaca mulatta
Database: Gene Ontology annotations
Description: Any process that results in a change in state or activity of a cell (in terms of movement, secretion, enzyme production, gene expression, etc.) as a result of an amino acid stimulus. An amino acid is a carboxylic acids containing one or more amino groups.
Identifier: GO:0071230
Synonyms: cellular response to amino acid
Parent terms: is a response to amino acid; is a cellular response to acid chemical
Child terms with annotated genes: cellular response to methionine (4); cellular response to L-leucine (10); cellular response to L-arginine (2)
Aspect: biological process
Evidence codes: IBA biological aspect of ancestor; IEA electronic annotation

Genes annotated directly (8):
- LAMTOR3 (late endosomal/lysosomal adaptor, MAPK and MTOR activator 3): involved in, IBA; IEA
- SH3BP4 (SH3 domain binding protein 4): involved in, IBA; IEA
- LAMTOR2 (late endosomal/lysosomal adaptor, MAPK and MTOR activator 2): involved in, IEA; IBA
- LAMTOR5 (late endosomal/lysosomal adaptor, MAPK and MTOR activator 5): involved in, IBA
- RPTOR (regulatory associated protein of MTOR complex 1): involved in, IBA; IEA
- LAMTOR4 (late endosomal/lysosomal adaptor, MAPK and MTOR activator 4): involved in, IEA; IBA
- A0A5F8AJF2: involved in, IBA
- LAMTOR1 (late endosomal/lysosomal adaptor, MAPK and MTOR activator 1): involved in, IEA; IBA

Genes annotated directly: involved in, IEA (25):
ATP6AP1, ATP6V0D1, ATP6V1D, ATP6V1E1, CAPN2, CPEB3, CUL3, GLRA1, GLRA2, IPO5, KLHL22, LARS1, MTOR, NEURL1, RBX1, RRAGA, RRAGB, RRAGC, RRAGD, SCARF2, SESN1, SESN2, SESN3, SLC38A9, SPAAR

Further genes annotated to more specific terms (8):
- CASTOR1 (cytosolic arginine sensor for mTORC1 subunit 1)
- CASTOR2 (cytosolic arginine sensor for mTORC1 subunit 2)
- EP300 (E1A binding protein p300)
- MAT2A (methionine adenosyltransferase 2A)
- PRMT1 (protein arginine methyltransferase 1)
- SAMTOR (S-adenosylmethionine sensor upstream of mTORC1)
- UBR1 (ubiquitin protein ligase E3 component n-recognin 1)
- UBR2 (ubiquitin protein ligase E3 component n-recognin 2)
